protein phosphatase type 2A complex
Bos taurus, Gene Ontology annotations

A protein complex that has protein serine/threonine phosphatase activity that is polycation-stimulated (PCS), being directly stimulated by protamine, polylysine, or histone H1; it constitutes a subclass of several enzymes activated by different histones and polylysine, and consists of catalytic, scaffolding, and regulatory subunits. The catalytic and scaffolding subunits form the core enzyme, and the holoenzyme also includes the regulatory subunit.

Identifier: GO:0000159
Synonyms: PP2A complex
Parent terms: is a protein serine/threonine phosphatase complex
Aspect: cellular component
Evidence codes: IBA biological aspect of ancestor; IEA electronic annotation

Genes annotated directly (1):
- IER5 (immediate early response 5): colocalizes with, IEA

Genes annotated directly: part of, IBA (4):
PTPA LOC100298789 LOC132344360 PPP2R1A

Genes annotated directly: part of, IEA (7):
NKD1, PPP2CA, PPP2R2A, PPP2R3A, PPP2R5A, PPP2R5B, PPP2R5C

Genes annotated directly: part of, IEA; IBA (4):
PPP2R2B PPP2R2C PPP2R5D PPP2R5E
